Organism: Rattus norvegicus
Source: Rat Genome Database disease ontology annotations
Evidence codes: ISO sequence orthology

Genes annotated directly (1):
- Foxn1 (forkhead box N1): ISO from OMIM; ISO from ClinVar PMID:25741868

Disease: T-CELL LYMPHOPENIA, INFANTILE, WITH OR WITHOUT NAIL DYSTROPHY, AUTOSOMAL DOMINANT
An autosomal dominant disorder characterized by decreased numbers of T cells, particularly cytotoxic CD8+ T cells, usually apparent from infancy.
Identifier: DOID:9002651
Synonyms: autosomal dominant infantile T-cell lymphopenia with or without nail dystrophy; TLIND
Parent terms: is a nail disease; is a T-Lymphocytopenia
